Gene set: PMC3008507__F5
Species: Homo sapiens
Database: Harmonizome dataset PFOCR Pathway Figure Associations 2023
Description: A genomic strategy for the functional validation of colorectal cancer genes identifies potential therapeutic targets. (Pathway Figure Optical Character Recognition, )
Study: PMC3008507
Link: https://pfocr.wikipathways.org/figures/PMC3008507__F5.html
Set type: pathway

Genes (128):
ACTR3, AIF1, AIRIM, AK5, AKAP13, ALDH2, APOH, ASGR1, ATP10A, ATP8B2, BATF, BRF1, BRME1, BTN2A1, CCDC91, CCN1, CD300A, CDC42EP3, CDH1, CDH24, CDX1, CHEK2, CHST6, CTNNB1, DDR2,
DHPS, DOCK11, EIF3B, EIF4B, EIF4EBP1, EIF4G1, EIF5, EWSR1, F10, F13A1, FOXD1, FZD10, FZD2, FZD9, GJA1, GJB1, GJB2, GKAP1, GNAZ, GSTT2, GTF3C1, GTF3C2, GTF3C5, HBP1, HNF4A,
HOXB4, ID2, IL16, IL27RA, ITM2C, JUNB, KCNJ10, KIF20A, KITLG, KLF5, KLHDC3, LAT, LAT2, LGALS1, LGI1, LIF, LRP6, LTC4S, LZTS1, MAPK14, MARCKSL1, MDFI, MGAT3, MMP1, MPZL2,
MYCBP2, NASP, NPM1, NPPC, NRG2, OCLN, ONECUT1, OVGP1, P2RY2, PHB2, PLEKHA6, PLK1, PNKP, POLR3C, POLR3F, PPARA, PPFIA1, PROCR, PRRX2, PTPN11, PTPRN2, RASA4, RB1, RBL2, RBPMS,
RND3, RPL6, RPS6, RRM2, SAA1, SAA2, SAMD9, SART3, SEC31A, SERPINB8, SERPINE1, SLAMF1, SLC26A2, SNAI1, SNW1, SPAG9, SSB, TBP, TMEM109, TMEM126A, TRAF6, TUBB3, UCHL1, UGDH, UMPS,
VARS1, WASF3, YWHAG
